Organism: Drosophila melanogaster
Source: FlyEnrichr library GO Biological Process GeneRIF Predicted zscore
Set type: genes predicted for the term from their co-expression with genes already linked to it

Genes (55):
- Hipk (Homeodomain interacting protein kinase)
- SMC1 (Structural maintenance of chromosomes 1)
- clu (clueless)
- bel (belle)
- pps (protein partner of snf)
- l(3)mbt (lethal (3) malignant brain tumor)
- Klp61F (Kinesin-like protein at 61F)
- scra (scraps)
- Nup154 (Nucleoporin 154kD)
- Dcr-1 (Dicer-1)
- tefu (telomere fusion)
- Uba1 (Ubiquitin activating enzyme 1)
- ena (enabled)
- Kdm2 (Lysine demethylase 2)
- Nup98-96 (Nucleoporin 98-96kD)
- cmet (CENP-meta)
- kto (kohtalo)
- Bub1 (Bub1 kinase)
- Smurf (SMAD specific E3 ubiquitin protein ligase)
- pds5 (precocious dissociation of sisters 5)
- Spc105R (Spc105-related)
- Ge-1 (Ge-1)
- hyd (hyperplastic discs)
- cnk (connector enhancer of ksr)
- mei-41 (meiotic 41)
- Pi3K68D (Phosphatidylinositol 3-kinase 68D)
- Klp10A (Kinesin-like protein at 10A)
- Src42A (Src oncogene at 42A)
- RhoGEF2 (Rho guanine nucleotide exchange factor 2)
- Polr2A (RNA polymerase II subunit A)
- Akt (Akt kinase)
- rod (rough deal)
- mop (myopic)
- AGO2 (Argonaute 2)
- E2f1 (E2F transcription factor 1)
- scny (scrawny)
- trr (trithorax-related)
- Rok (Rho kinase)
- mld (molting defective)
- Pak3 (Pak3)
- wge (winged eye)
- aop (anterior open)
- Sym (Symplekin)
- Su(z)12 (Su(z)12)
- Map205 (Microtubule-associated protein 205)
- msps (mini spindles)
- Vang (Van Gogh)
- Sos (Son of sevenless)
- Prosap (prosap)
- kuz (kuzbanian)
- Pi3K92E (Phosphatidylinositol 3-kinase 92E)
- Nup214 (Nucleoporin 214kD)
- Apc (APC-like)
- woc (without children)
- ken (ken and barbie)

Gene list: pole cell migration (GO:0007280)
